Organism: Homo sapiens
Source: Harmonizome dataset PFOCR Pathway Figure Associations 2024
Set type: pathway
Association: protein-pathway associations extracted from figures in published literature
Measurement: association by literature curation

Genes (7):
CGAS CHIA CRP CS ICAM1 TBK1 VCAM1

Gene list: PMC10534927__F3
Could Natural Products Help in the Control of Obesity? Current Insights and Future Perspectives (Pathway Figure Optical Character Recognition, )
Study: PMC10534927
Link: https://pfocr.wikipathways.org/figures/PMC10534927__F3.html
